RGS12 (Homo sapiens): relations recorded in MSigDB transcription factor motif sets

RGS12 has its expression controlled by ETS2; FOXM1; GATA3; LEF1; LHX3; MYOD1; PAX8; REPIN1; SP1; SPI1; TFAP4; VSX1; YY1.